GO term: 7-methylguanosine cap hypermethylation
Species: Rattus norvegicus
Database: Gene Ontology annotations
Description: Hypermethylation of the 7-(mono)methylguanosine (m(7)G) cap structure at the 2' position of the guanosine residue to convert a mono-methylated cap to a 2,2,7-trimethylguanosine cap structure. This type of cap modification occurs on small nuclear RNAs (snRNAs) and small nucleolar RNAs (snoRNAs) and is dependent on prior guanine-N7 methylation.
Identifier: GO:0036261
Synonyms: 2,2,7-trimethylguanosine cap formation; conversion of m(7)G to m(3)G; m(7)G cap hypermethylation; TMG cap formation
Parent terms: is a RNA methylation; is a RNA capping
Aspect: biological process
Evidence codes: IBA biological aspect of ancestor; IEA electronic annotation; ISO sequence orthology

Genes annotated directly (1):
- Tgs1 (trimethylguanosine synthase 1): involved in, IEA; IBA; ISO
